Organism: Schizosaccharomyces pombe
Source: Gene Ontology annotations
Aspect: biological process
Evidence codes: IBA biological aspect of ancestor; IC inferred by curator; IEA electronic annotation; IMP mutant phenotype; ISO sequence orthology; ISS sequence or structural similarity; NAS non-traceable author statement

Genes annotated directly (14):
- cbc1 (nuclear cap-binding complex large subunit): involved in, IBA
- cbc3 (RNA cap binding protein cbc3): involved in, IC
- dbp2 (DEAD-box ATP-dependent RNA helicase DBP2): involved in, ISO
- dcp1 (mRNA-decapping complex regulatory subunit Dcp1): involved in, NAS PMID:27183195
- dcp2 (mRNA-decapping complex catalytic subunit Dcp2): involved in, NAS PMID:27183195; IEA
- ebs1 (EST1 family protein): involved in, IBA
- edc1 (protein Edc1): involved in, NAS PMID:27183195
- mnh1 (protein mago nashi): involved in, IBA
- mni1 (protein mni1): involved in, ISS
- tif45 (translation initiation factor eIF4E tif45): involved in, ISO
- tif452 (translation initiation factor eIF4E, 4F complex E subunit): involved in, ISO
- upf1 (ATP-dependent RNA helicase Upf1): involved in, IMP PMID:16914721; IEA; ISS; IBA
- upf2 (nonsense-mediated decay protein Upf2): involved in, IMP PMID:11073994; IEA; IBA
- upf3 (protein upf3): involved in, IEA; IBA

Shown not to apply (1):
- csx1 (RNA-binding protein Csx1): involved in, IMP PMID:16914721

Complexes and other annotated entities (1):
- RNA decapping complex: involved in, NAS PMID:27183195

Further genes annotated to more specific terms (14):
csl4 dis3 mtr3 rec14 rrp4 rrp40 rrp41 rrp42 rrp43 rrp45 rrp46 ski2 ski3 ski7

GO term: nuclear-transcribed mRNA catabolic process, nonsense-mediated decay
The nonsense-mediated decay pathway for nuclear-transcribed mRNAs degrades mRNAs in which an amino-acid codon has changed to a nonsense codon; this prevents the translation of such mRNAs into truncated, and potentially harmful, proteins.
Identifier: GO:0000184
Synonyms: mRNA breakdown, nonsense-mediated decay; mRNA catabolic process, nonsense-mediated; mRNA catabolism, nonsense-mediated; mRNA degradation, nonsense-mediated decay; nonsense-mediated mRNA decay; nuclear mRNA catabolic process, nonsense-mediated decay
Parent terms: is a nuclear-transcribed mRNA catabolic process
Child terms with annotated genes: nuclear-transcribed mRNA catabolic process, 3'-5' exonucleolytic nonsense-mediated decay (17)
